ZNF280D
Homo sapiens, Harmonizome dataset Pathway Commons Protein-Protein Interactions

zinc finger protein 280D.  (NCBI Entrez Gene Database, 54816)

Link: http://www.ncbi.nlm.nih.gov/gene/54816
Set type: interacting protein
Association: protein-protein associations from low-throughput or high-throughput protein-protein interaction data
Measurement: association by data aggregation

Genes (101):
ACTL6A, ADNP, AHDC1, ATE1, AURKB, BCL7A, BRCA1, CBX1, CBX3, CBX5, CDCA8, CHAF1A, CHAF1B, CHAMP1, CHD3, CHD4, CHD5, DSN1, EHMT1, EHMT2, H2AC7, H3-4, H4C6, INCENP, IPO8,
KPNA2, KPNA3, KPNA4, LRIF1, MAP7D3, MAU2, MIS12, NARF, NIPBL, NSL1, PMF1, POGZ, POTEE, PPP2CA, PPP2CB, PPP2R5A, PPP2R5E, PRKACA, PRKDC, PRR14, RBBP4, RBBP7, RLF, RPL26, RPL26L1,
RPL5, SCAI, SENP7, SGO1, SMARCA2, SMARCA4, SMG6, SUV39H1, SUV39H2, SUZ12, TIMM50, TRIM28, UBC, UBD, WIZ, XRCC6, ZFP1, ZFP82, ZMYM3, ZNF16, ZNF195, ZNF227, ZNF264, ZNF274, ZNF283,
ZNF302, ZNF324, ZNF324B, ZNF45, ZNF460, ZNF462, ZNF483, ZNF518A, ZNF552, ZNF566, ZNF568, ZNF569, ZNF585A, ZNF585B, ZNF620, ZNF625, ZNF649, ZNF670, ZNF688, ZNF689, ZNF724, ZNF747, ZNF764, ZNF773, ZNF8,
ZNF829
